PMC8481886-Table 1.xlsx-A Subsets-Fetal MSC UC MSC Bone Marrow MSC MSC
Homo sapiens, Enrichr library Rummagene transcription factors

Study: PMC8481886
Set type: gene sets mined from supplementary tables of open-access papers
Resource: https://rummagene.com/

Genes (104):
- ABCA9 (ATP binding cassette subfamily A member 9)
- ADRA2B (adrenoceptor alpha 2B)
- AMT (aminomethyltransferase)
- ARMCX4 (armadillo repeat containing X-linked 4)
- CADPS (calcium dependent secretion activator)
- CD34 (CD34 molecule)
- CDH24 (cadherin 24)
- CDKN2C (cyclin dependent kinase inhibitor 2C)
- CDYL2 (chromodomain Y like 2)
- CEND1 (cell cycle exit and neuronal differentiation 1)
- CIART (circadian associated repressor of transcription)
- CNFN (cornifelin)
- CRHR1 (corticotropin releasing hormone receptor 1)
- CST6 (cystatin E/M)
- CTSW (cathepsin W)
- CYP11A1 (cytochrome P450 family 11 subfamily A member 1)
- DMPK (DM1 protein kinase)
- DNAJA4 (DnaJ heat shock protein family (Hsp40) member A4)
- DOCK3 (dedicator of cytokinesis 3)
- DSCAM (DS cell adhesion molecule)
- ERAP1 (endoplasmic reticulum aminopeptidase 1)
- ESPNL (espin like)
- FAXDC2 (fatty acid hydroxylase domain containing 2)
- FGL2 (fibrinogen like 2)
- FOXO6 (forkhead box O6)
- GAP43 (growth associated protein 43)
- GGT7 (gamma-glutamyltransferase 7)
- GNG7 (G protein subunit gamma 7)
- H2BC18 (H2B clustered histone 18)
- HCLS1 (hematopoietic cell-specific Lyn substrate 1)
- HEMK1 (HemK methyltransferase 1, mitochondrial release factors N(5)-glutamine)
- HOXC10 (homeobox C10)
- HPSE (heparanase)
- HSPA2 (heat shock protein family A (Hsp70) member 2)
- HSPB3 (heat shock protein family B (small) member 3)
- ICAM4 (intercellular adhesion molecule 4 (Landsteiner-Wiener blood group))
- IFNE (interferon epsilon)
- IRX5 (iroquois homeobox 5)
- JAM2 (junctional adhesion molecule 2)
- KDM2B (lysine demethylase 2B)
- KLHL3 (kelch like family member 3)
- KRT17 (keratin 17)
- LAT (linker for activation of T cells)
- LINC02210-CRHR1 (LINC02210-CRHR1 readthrough)
- LRG1 (leucine rich alpha-2-glycoprotein 1)
- LRRC56 (leucine rich repeat containing 56)
- LSR (lipolysis stimulated lipoprotein receptor)
- LTBP1 (latent transforming growth factor beta binding protein 1)
- MAGI1 (membrane associated guanylate kinase, WW and PDZ domain containing 1)
- MAML2 (mastermind like transcriptional coactivator 2)
- MAP3K14 (mitogen-activated protein kinase kinase kinase 14)
- MECOM (MDS1 and EVI1 complex locus)
- MTCL2 (microtubule crosslinking factor 2)
- MYOM2 (myomesin 2)
- NCKAP5 (NCK associated protein 5)
- NEK11 (NIMA related kinase 11)
- NF1 (neurofibromin 1)
- NFATC4 (nuclear factor of activated T cells 4)
- NLRP1 (NLR family pyrin domain containing 1)
- NOP9 (NOP9 nucleolar protein)
- NPR1 (natriuretic peptide receptor 1)
- NPSR1 (neuropeptide S receptor 1)
- OR56B1 (olfactory receptor family 56 subfamily B member 1)
- OXCT2 (3-oxoacid CoA-transferase 2)
- P2RX6 (purinergic receptor P2X 6)
- PASK (PAS domain containing serine/threonine kinase)
- PCDH10 (protocadherin 10)
- PCDHGA5 (protocadherin gamma subfamily A, 5)
- PLCH2 (phospholipase C eta 2)
- PLCL1 (phospholipase C like 1 (inactive))
- PODNL1 (podocan like 1)
- PRSS53 (serine protease 53)
- RAB33A (RAB33A, member RAS oncogene family)
- RCBTB1 (RCC1 and BTB domain containing protein 1)
- REEP6 (receptor accessory protein 6)
- RFTN2 (raftlin family member 2)
- ROPN1L (rhophilin associated tail protein 1 like)
- SAMD3 (sterile alpha motif domain containing 3)
- SH3RF3 (SH3 domain containing ring finger 3)
- SHOX2 (SHOX homeobox 2)
- SIM2 (SIM bHLH transcription factor 2)
- SIT1 (signaling threshold regulating transmembrane adaptor 1)
- SLA (Src like adaptor)
- SLC12A6 (solute carrier family 12 member 6)
- SLC14A1 (solute carrier family 14 member 1 (Kidd blood group))
- SNCAIP (synuclein alpha interacting protein)
- SOX8 (SRY-box transcription factor 8)
- STPG1 (sperm tail PG-rich repeat containing 1)
- TAF8 (TATA-box binding protein associated factor 8)
- TAPBPL (TAP binding protein like)
- TBC1D5 (TBC1 domain family member 5)
- TMEM35A (transmembrane protein 35A)
- TSPYL1 (TSPY like 1)
- TSPYL6 (TSPY like 6)
- TTC7A (tetratricopeptide repeat domain 7A)
- VCAM1 (vascular cell adhesion molecule 1)
- WDR89 (WD repeat domain 89)
- ZBBX (zinc finger B-box domain containing)
- ZFR2 (zinc finger RNA binding protein 2)
- ZFTRAF1 (zinc finger TRAF-type and ring finger containing 1)
- ZNF251 (zinc finger protein 251)
- ZNF740 (zinc finger protein 740)
- ZNF8 (zinc finger protein 8)
- ZSCAN29 (zinc finger and SCAN domain containing 29)
